3-fold embryo Ce
Caenorhabditis elegans, WormBase development annotations

520-620min after first cleavage at 20 Centigrade. Cell number remains at ~560 cells, with some new cells generated and some cells go through programmed cell death. The shape of embryo is elongated and tripple fold. A stage between 2-fold embryo and fully-elongated embryo. Also called pretzel embryo or pretzel stage.

Identifier: WBls:0000020
Parent terms: is a occurrent; is a C. elegans life stage occurring during 3-fold embryo; part of elongating embryo Ce
Child terms with annotated genes: 521 min post first-cleavage Ce (56); 522 min post first-cleavage Ce (56); 523 min post first-cleavage Ce (56); 524 min post first-cleavage Ce (56); 525 min post first-cleavage Ce (56); 526 min post first-cleavage Ce (56); 527 min post first-cleavage Ce (56); 528 min post first-cleavage Ce (56); 529 min post first-cleavage Ce (56); 530 min post first-cleavage Ce (56); 531 min post first-cleavage Ce (56); 532 min post first-cleavage Ce (56); 533 min post first-cleavage Ce (56); 534 min post first-cleavage Ce (56); 535 min post first-cleavage Ce (56); 536 min post first-cleavage Ce (56); 537 min post first-cleavage Ce (56); 538 min post first-cleavage Ce (56); 539 min post first-cleavage Ce (56); 540 min post first-cleavage Ce (56); 541 min post first-cleavage Ce (56); 542 min post first-cleavage Ce (56); 543 min post first-cleavage Ce (56); 544 min post first-cleavage Ce (56); 545 min post first-cleavage Ce (56); 546 min post first-cleavage Ce (56); 547 min post first-cleavage Ce (56); 548 min post first-cleavage Ce (56); 549 min post first-cleavage Ce (56); 550 min post first-cleavage Ce (56)

Genes expressed at this stage (219):
- flr-4: WBPaper00025117
- osm-11: WBPaper00032102
- aipl-1: WBPaper00038403
- unc-44: WBPaper00050654
- rga-2: WBPaper00030733
- csk-1: WBPaper00032904
- vha-20: WBPaper00049011
- ace-3: WBPaper00006040
- grl-7: WBPaper00061320
- unc-3: WBPaper00003083; WBPaper00046563
- let-526 (ARID domain-containing protein): WBPaper00040473
- rhgf-2: WBPaper00040835; WBPaper00047112
- osm-5: WBPaper00004603
- ing-3: WBPaper00032356
- lin-11 (Protein lin-11): WBPaper00050810
- unc-53: WBPaper00005353
- ztf-6: WBPaper00053268
- nmy-2: WBPaper00051366
- acr-2: WBPaper00037700
- fut-2: WBPaper00005523
- lsy-6: WBPaper00041778
- ife-2: WBPaper00029088
- nuc-1: WBPaper00035271
- elt-4: WBPaper00006178
- trx-1: WBPaper00026991
- pbrm-1 (Bromo domain-containing protein;HMG box domain-containing protein): WBPaper00040473
- suro-1: WBPaper00037824
- sqt-3: WBPaper00027067
- vha-8 (V-type proton ATPase subunit E): WBPaper00006007; WBPaper00027625
- lon-8: WBPaper00029198
- vab-7: WBPaper00005153
- smp-2: WBPaper00005258
- egl-1 (Programmed cell death activator egl-1): WBPaper00057346
- fhod-1 (FH1/FH2 domain-containing protein 3;FH1/FH2 domain-containing protein 3-like;Formin HOmology Domain): WBPaper00044916; WBPaper00060525
- nhr-23: WBPaper00003081
- dgn-1: WBPaper00040693
- mir-234: WBPaper00056892
- nekl-3: WBPaper00046177
- unc-45 (UNC-45/Cro1/She4 central domain-containing protein): WBPaper00003423
- ttn-1: WBPaper00005546
- eat-20: WBPaper00003907
- pxf-1: WBPaper00024891
- lin-26: WBPaper00006399
- elt-3: WBPaper00003515
- asp-1: WBPaper00004299
- slt-1: WBPaper00004900
- dhp-1: WBPaper00004552
- kel-1: WBPaper00003638
- nlg-1 (Carboxylesterase type B domain-containing protein;Neuroligin-1): WBPaper00046504
- gei-17 (E3 SUMO-protein ligase gei-17): WBPaper00055033
- cog-1: WBPaper00041778
- dim-1: WBPaper00005804
- cng-3: WBPaper00024571
- unc-31 (Calcium-dependent secretion activator): WBPaper00064629
- mup-4: WBPaper00004798
- unc-78: WBPaper00006108; WBPaper00038403
- ctbp-1 (C-terminal-binding protein 1): WBPaper00046138
- cle-1: WBPaper00004615
- cnb-1: WBPaper00005483
- ptr-18: WBPaper00061320
- ric-19: WBPaper00006025
- sir-2.2: WBPaper00042106
- lin-44: WBPaper00002293; WBPaper00038522
- col-12: WBPaper00002512
- ida-1: WBPaper00004518
- nid-1: WBPaper00004414
- itx-1: WBPaper00037763
- dpy-18: WBPaper00004203; WBPaper00005422; WBPaper00046085
- ifb-1: WBPaper00056953
- daf-7: WBPaper00050499
- sax-3: WBPaper00002997
- daf-16 (Forkhead box protein O): WBPaper00005025; WBPaper00064632
- nlp-17: WBPaper00065568
- din-1 (Daf-12-interacting protein 1): WBPaper00024451
- unc-8: WBPaper00002646
- fozi-1: WBPaper00028855
- lin-12: WBPaper00041920
- tni-1: WBPaper00025009
- feh-1: WBPaper00005169
- pdi-2: WBPaper00005422
- phg-1 (Growth arrest-specific protein 1 homolog): WBPaper00005230
- lpr-1 (Lipocalin domain-containing protein;Lipocln_cytosolic_FA-bd_dom domain-containing protein): WBPaper00032973
- cas-1: WBPaper00041203
- alr-1: WBPaper00025052
- ddo-1: WBPaper00040844
- ceh-22: WBPaper00005167
- tbx-2: WBPaper00046655
- blmp-1: WBPaper00061934
- dyb-1: WBPaper00004614
- tsp-15 (Tetraspanin-15): WBPaper00024872
- tni-3 (Troponin I 3): WBPaper00025009
- unc-96: WBPaper00027703
- ndx-1: WBPaper00038444
- tag-10 (DPPIV_N domain-containing protein;Protein TolB;Translocation protein TolB): WBPaper00039866
- dys-1: WBPaper00003395
- pros-1: WBPaper00029055; WBPaper00041965
- mua-3: WBPaper00004799
- sups-1: WBPaper00059266
- crml-1: WBPaper00032941; WBPaper00038444
- set-18: WBPaper00031003; WBPaper00038444
- rnt-1: WBPaper00026860; WBPaper00029055
- ddr-1: WBPaper00041722
- umps-1: WBPaper00035924
- gpn-1 (GlyPicaN): WBPaper00028754
- pdi-1: WBPaper00056420
- sma-6: WBPaper00005021
- mig-14: WBPaper00031356
- wts-1: WBPaper00035180
- mdt-28: WBPaper00051354
- rig-5: WBPaper00046353
- ddo-2: WBPaper00040844
- pmr-1: WBPaper00024915
- unc-68: WBPaper00003239; WBPaper00005595
- egl-20: WBPaper00027140; WBPaper00038522
- F44A2.5: WBPaper00038444
- mnp-1: WBPaper00031840
- ceh-28: WBPaper00031358
- let-23: WBPaper00039902
- gei-8: WBPaper00042128
- unc-40 (Netrin receptor unc-40): WBPaper00002571
- ifc-1: WBPaper00024590
- cki-1: WBPaper00006027
- pha-4: WBPaper00002565
- D2096.6: WBPaper00042274
- unc-71: WBPaper00005955
- phb-2: WBPaper00035277
- unc-94: WBPaper00041277
- fat-3: WBPaper00005757
- plx-1 (Sema domain-containing protein): WBPaper00005257
- ifd-2: WBPaper00024590
- nphp-1: WBPaper00025119
- sdf-9: WBPaper00006015
- pak-1: WBPaper00044122
- phy-2: WBPaper00005422
- pat-12: WBPaper00037850
- hlh-1: WBPaper00001358
- rpm-1: WBPaper00004147
- vha-17: WBPaper00026591
- mir-79: WBPaper00044200
- csq-1: WBPaper00004468
- tni-4: WBPaper00025009
- ltd-1: WBPaper00005491
- die-1: WBPaper00041778
- ceh-63: WBPaper00040555
- nhr-40: WBPaper00028428
- let-363: WBPaper00005456
- ptr-4: WBPaper00062109
- tax-6: WBPaper00005483
- unc-61: WBPaper00006087
- ets-4: WBPaper00037624
- fox-1: WBPaper00003390
- nphp-4: WBPaper00025119
- che-2: WBPaper00003761
- cwn-1: WBPaper00027140; WBPaper00038522
- inx-6 (Innexin-6): WBPaper00005996; WBPaper00034741
- ttr-33: WBPaper00053620
- zmp-2: WBPaper00036427
- cpna-2
- mef-2: WBPaper00004244
- pqn-75: WBPaper00053071
- pbo-1 (EF-hand domain-containing protein): WBPaper00040129
- tat-4: WBPaper00032240
- grl-5: WBPaper00061320
- egl-17: WBPaper00003045
- unc-27: WBPaper00025009; WBPaper00027335
- ceh-24: WBPaper00003015; WBPaper00052967
- unc-98: WBPaper00005938
- plin-1: WBPaper00048536
- dyf-11: WBPaper00031375
- myrf-1: WBPaper00040293
- let-268 (Procollagen-lysine,2-oxoglutarate 5-dioxygenase): WBPaper00004421
- ucp-4: WBPaper00050158
- che-14: WBPaper00004384
- baz-2: WBPaper00003499
- cwn-2: WBPaper00035405; WBPaper00054820
- odr-4: WBPaper00003063
- magu-4: WBPaper00002318
- mls-2: WBPaper00062471
- vha-6: WBPaper00004601
- daf-19: WBPaper00003977
- mab-7: WBPaper00031131
- rib-1: WBPaper00050624
- ifb-2: WBPaper00024590
- somi-1: WBPaper00040280
- spp-5: WBPaper00066889
- pst-1 (Adenosine 3'-phospho 5'-phosphosulfate transporter 1): WBPaper00035477
- gos-28: WBPaper00034768
- stn-1: WBPaper00006127
- gsa-1: WBPaper00002864
- nab-1: WBPaper00028874
- exc-7: WBPaper00003609
- gly-2: WBPaper00005377
- plr-1: WBPaper00046126
- arrd-17: WBPaper00040739
- cfi-1: WBPaper00005226
- unc-52: WBPaper00003715
- ace-2: WBPaper00006040
- spon-1: WBPaper00032007
- pfn-3: WBPaper00026958
- gpb-2: WBPaper00004687
- del-1: WBPaper00051453
- nsy-4: WBPaper00028384
- dpy-7: WBPaper00005422
- R07B1.9: WBPaper00024505
- unc-23: WBPaper00048629
- hrg-3: WBPaper00038456
- ace-1: WBPaper00003620
- phb-1 (Mitochondrial prohibitin complex protein 1): WBPaper00035277
- egl-19: WBPaper00002912
- unc-86 (Transcription factor unc-86): WBPaper00053860
- gtr-1: WBPaper00042213
- cht-5: WBPaper00013158
- peb-1: WBPaper00004526; WBPaper00024643; WBPaper00013471
- dpy-11: WBPaper00005177
- qua-1: WBPaper00027129
- bli-4: WBPaper00002160
- ptp-1: WBPaper00005184
- C09F5.1: WBPaper00053826
- unc-2: WBPaper00006005

Genes expressed at this stage: WBPaper00003717 (4):
wrt-2, wrt-3, wrt-1, wrt-4

Genes expressed at this stage: WBPaper00005281 (19):
lron-5 srh-220 F44B9.2 glt-6 rpl-5 F44B9.5 iff-2 hid-1 F54C9.7 dhs-31 F38B6.4 nhx-2 C14A4.12 F55G1.6 B0495.9 smg-4 anmt-2 rpl-10L C29H12.6

Genes expressed at this stage: WBPaper00024175 (4):
- bbs-1 (BBSome complex member BBS1)
- bbs-2 (BBSome complex member bbs-2)
- bbs-8 (Tetratricopeptide repeat protein 8)
- osm-12 (BBSome complex member bbs-7)

Genes expressed at this stage: WBPaper00029055 (18):
ztf-3, egl-38, ceh-88, hmg-20, nhr-132, oma-2, ceh-13, hmg-5, C24B5.4, nhr-41, ceh-75, ceh-10, mab-9, zag-1, nhr-71, sta-1, nhr-47, hnd-1

Genes expressed at this stage: WBPaper00031003 (7):
- aakg-3 (CBS domain-containing protein)
- C18B2.3 (uncharacterized protein)
- F21H7.3 (Serpentine Receptor, class E (Epsilon))
- mlc-1 (Myosin regulatory light chain 1)
- pho-14 (Histidine acid phosphatase)
- R04B5.5 (Sorbitol dehydrogenase)
- sgcb-1 (Beta-sarcoglycan)

Genes expressed at this stage: WBPaper00034741 (13):
- inx-1 (Innexin)
- inx-11 (Innexin;Innexin-11)
- inx-13 (Innexin)
- inx-16 (Innexin-16)
- inx-17 (Innexin-17)
- inx-18 (Innexin)
- inx-20 (Innexin)
- inx-21 (Innexin)
- inx-7 (Innexin;Innexin-7)
- inx-8 (Innexin-8)
- inx-9 (Innexin)
- unc-7 (Innexin;Innexin unc-7)
- unc-9 (Innexin;Innexin unc-9)

Genes expressed at this stage: WBPaper00036040 (8):
- K11H12.7 (Protein sleepless)
- C46G7.2 (uncharacterized protein)
- K10B3.1 (Small EDRK-rich factor-like N-terminal domain-containing protein)
- T03G6.3 (Ectonucleotide pyrophosphatase/phosphodiesterase family member 6)
- ebp-2 (Calponin homology domain-containing protein)
- zig-12 (Ig-like domain-containing protein)
- dre-1 (F-box domain-containing protein;F-box protein dre-1)
- ZC443.3 (Glutamic acid-rich protein-like)

Genes expressed at this stage: WBPaper00036257 (5):
- nhr-153 (Nuclear hormone receptor family member nhr-153)
- nhr-154 (Nuclear hormone receptor family member nhr-154)
- nhr-207 (Nuclear receptor)
- nhr-206 (Nuclear receptor)
- nhr-208 (Nuclear Hormone Receptor family)

Genes expressed at this stage: WBPaper00042262 (5):
fkh-7, fkh-9, klf-3, unc-62, vab-3

Further genes annotated to more specific terms (51):
- ama-1 (DNA-directed RNA polymerase II subunit RPB1)
- attf-4 (AT hook-containing protein attf-4)
- C25D7.10 (TPT domain-containing protein)
- C50F7.5 (Basic proline-rich protein)
- cdc-5L (Cell division cycle 5-like protein)
- ceh-16 (Homeobox protein engrailed-like ceh-16)
- ceh-21 (Homeobox protein ceh-21)
- ceh-41 (Homeobox domain-containing protein)
- ceh-43 (Homeobox domain-containing protein;Homeobox protein ceh-43)
- ceh-6 (Homeobox protein ceh-6)
- cep-1 (Transcription factor cep-1)
- cnd-1 (Neurogenic differentiation factor 1)
- dhhc-10 (Palmitoyltransferase)
- dsl-1 (Delta-like protein dsl-1)
- egl-27 (Egg-laying defective protein 27;GATA-type domain-containing protein)
- egl-5 (Homeobox protein egl-5)
- elt-1 (GATA-type domain-containing protein;Transcription factor elt-1)
- elt-6 (Transcription factor elt-6)
- eor-1 (C2H2-type domain-containing protein;Zinc finger protein)
- F21D5.9 (C2H2-type domain-containing protein)
- fkh-4 (Forkhead box protein fkh-4)
- gadr-1 (pseudo)
- ges-1 (Gut esterase 1)
- glp-1 (glp-1/Notch intracellular domain)
- lin-39 (Homeobox protein lin-39)
- lsy-27 (Zinc finger protein lsy-27)
- mab-5 (Homeobox protein mab-5)
- madf-10 (MADF domain-containing protein)
- mnm-2 (Zinc finger protein mnm-2)
- moe-3 (CCCH-type zinc finger protein moe-3)
- myrf-2 (Myelin regulatory factor homolog 2, N-terminal)
- nfyb-1 (Nuclear transcription factor Y subunit nfyb-1)
- nhr-171 (Nuclear receptor domain-containing protein)
- nhr-25 (Nuclear hormone receptor family member nhr-25)
- nhr-49 (NR LBD domain-containing protein;Nuclear hormone receptor family member nhr-49)
- nhr-68 (NR LBD domain-containing protein;Nuclear hormone receptor family member nhr-68)
- nhr-69 (Nuclear hormone receptor family member nhr-69)
- pal-1 (Homeobox protein pal-1)
- pgp-3 (Multidrug resistance protein pgp-3)
- R144.3 (C2H2-type domain-containing protein)
- rad-54.L2 (Helicase ARIP4;Helicase ATP-binding domain-containing protein)
- rbm-26 (C3H1-type domain-containing protein;RRM domain-containing protein)
- saeg-2 (Suppressor of activated egl-4 protein 2)
- sdz-28 (BTB domain-containing protein)
- sup-37 (C2H2-type domain-containing protein)
- swsn-7 (ARID domain-containing protein;SWI/SNF chromatin remodeling complex subunit swsn-7)
- tbx-8 (T-box transcription factor tbx-8)
- tps-2 (Alpha,alpha-trehalose-phosphate synthase;Trehalose-6-phosphate phosphatase C-terminal domain-containing protein)
- ttx-3 (LIM/homeobox protein ttx-3)
- unc-130 (Forkhead box protein unc-130)
- zip-8 (bZIP transcription factor 8)
